Gene set: ceacam5
Species: Homo sapiens
Database: Harmonizome dataset GeneRIF Biological Term Annotations
Description: carcinoembryonic antigen-related cell adhesion molecule 5. Members of the CEACAM subfamily, including CEACAM5, belong to the CEA gene family. For general information on the CEA gene family, see CEACAM1 (MIM 109770).[supplied by OMIM, Oct 2009] (NCBI Entrez Gene Database, 1048)
Set type: biological term
Association: gene-biological term associations from literature-supported statements describing functions of genes
Measurement: association by literature curation

Genes (12):
SMAD3, MUC1, CEACAM1, CEACAM6, TP63, NKX2-1, TRIM29, CD8A, KRT5, SLC7A5, CEACAM5, CD1D
